Disease: brittle cornea syndrome 2
Species: Xenopus laevis
Database: Alliance of Genome Resources disease annotations
Description: An Ehlers-Danlos syndrome that has material basis in homozygous mutation in the PRDM5 gene on chromosome 4q27.
Identifier: DOID:0080729
Synonyms: BCS2
Parent terms: is a autosomal recessive disease; is a scleral disease; is a Brittle Cornea Syndrome
Evidence codes: IEA electronic annotation

Associated genes (1):
- prdm5.L (PR domain 5 L homeolog): implicated via orthology, IEA based on PRDM5 (Hsa)
